osteofibrous dysplasia
Homo sapiens, GenCC gene-disease validity submissions

Identifier: MONDO:0011806

Genes (1):
- MET (MET proto-oncogene, receptor tyrosine kinase): limited (autosomal dominant, Ambry Genetics); supportive (autosomal dominant, Orphanet) PMID:1270474 PMID:8276381
